Irf8 (interferon regulatory factor 8) (part 1 of 4)
Mus musculus, TFLink, small- and large-scale evidence

Targets (12700):
1110004F10Rik, 1500011B03Rik, 1700001K19Rik, 1700006A11Rik, 1700010I14Rik, 1700012B07Rik, 1700013D24Rik, 1700019A02Rik, 1700020L13Rik, 1700020N01Rik, 1700056E22Rik, 1700064H15Rik, 1700069L16Rik, 1700123K08Rik, 1810010H24Rik, 1810024B03Rik, 1810062G17Rik, 2010106E10Rik, 2010109A12Rik, 2010315B03Rik, 2200002J24Rik, 2210016L21Rik, 2210017I01Rik, 2310002L09Rik, 2310009B15Rik,
2310022A10Rik, 2310033P09Rik, 2310034G01Rik, 2310057M21Rik, 2310061I04Rik, 2410002F23Rik, 2510039O18Rik, 2610008E11Rik, 2610021A01Rik, 2610318N02Rik, 2700049A03Rik, 2810021J22Rik, 2810408A11Rik, 3110001I22Rik, 3110018I06Rik, 3110070M22Rik, 3300002I08Rik, 3830408C21Rik, 4833439L19Rik, 4921504E06Rik, 4921528I07Rik, 4930447C04Rik, 4930455H04Rik, 4930469K13Rik, 4930503L19Rik,
4930516K23Rik, 4930518I15Rik, 4930519G04Rik, 4930519P11Rik, 4930522L14Rik, 4930523C07Rik, 4930524J08Rik, 4930544L04Rik, 4930550C14Rik, 4930553M12Rik, 4930558K02Rik, 4930564D02Rik, 4930595D18Rik, 4931422A03Rik, 4933406P04Rik, 4933408J17Rik, 4933415A04Rik, 4933424G06Rik, 4933427D06Rik, 4933427D14Rik, 4933430I17Rik, 5330417H12Rik, 5730522E02Rik, 6030452D12Rik, 6030469F06Rik,
6030498E09Rik, 6330409D20Rik, 6430548M08Rik, 6430550D23Rik, 6820408C15Rik, 7530416G11Rik, 9130008F23Rik, 9130213A22Rik, 9130230L23Rik, 9430015G10Rik, 9430069I07Rik, 9430097D07Rik, 9530068E07Rik, 9830107B12Rik, 9930022D16Rik, 9930111J21Rik1, 9930111J21Rik2, A130057D12Rik, A330017A19Rik, A3galt2, A430033K04Rik, A530064D06Rik, A530084C06Rik, A630001G21Rik, A630010A05Rik,
A630095N17Rik, A730015C16Rik, A730061H03Rik, A830005F24Rik, A830082N09Rik, A930003A15Rik, A930033H14Rik, AA474408, Aaas, Aacs, Aadacl4fm4, Aagab, Aak1, Aamdc, Aamp, Aanat, Aar2, Aars1, Aars2, Aarsd1, Aasdh, Aasdhppt, Aatf, Aatk, AB124611,
Abca1, Abca17, Abca2, Abca3, Abca4, Abca6, Abca7, Abca8a, Abca8b, Abcb1a, Abcb1b, Abcb4, Abcb7, Abcb8, Abcb9, Abcc1, Abcc10, Abcc2, Abcc3, Abcc4, Abcc5, Abcd1, Abcd2, Abcd3, Abcd4,
Abce1, Abcf1, Abcf2, Abcg1, Abcg2, Abcg3, Abhd10, Abhd11, Abhd12, Abhd13, Abhd14a, Abhd14b, Abhd15, Abhd16a, Abhd16b, Abhd17a, Abhd17b, Abhd17c, Abhd18, Abhd2, Abhd4, Abhd5, Abhd6, Abhd8, Abi1,
Abi2, Abi3, Abitram, Abl1, Abl2, Ablim1, Ablim2, Abr, Abracl, Abraxas1, Abraxas2, Abt1, Abtb1, Abtb2, Abtb3, Acaa1a, Acaa2, Acaca, Acacb, Acad10, Acad11, Acad12, Acad8, Acad9, Acadl,
Acadm, Acads, Acadsb, Acadvl, Acap2, Acap3, Acat1, Acat2, Acbd3, Acbd4, Acbd5, Acbd6, Accs, Acd, Ace2, Acer2, Acer3, Ache, Acin1, Acly, Aco1, Aco2, Acod1, Acot1, Acot13,
Acot2, Acot4, Acot6, Acot7, Acot8, Acot9, Acox1, Acox2, Acox3, Acoxl, Acp2, Acp3, Acp5, Acp6, Acsbg1, Acsbg2, Acsbg3, Acsf2, Acsf3, Acsl1, Acsl3, Acsl4, Acsl6, Acsm3, Acss1,
Acss2, Acss3, Acta1, Actb, Actg1, Actg2, Actl10, Actl6a, Actl6b, Actn1, Actn3, Actn4, Actr10, Actr1a, Actr1b, Actr2, Actr3, Actr6, Actr8, Actrt3, Acvr1, Acvr1b, Acvr1c, Acvr2a, Acvrl1,
Acy1, Acyp1, Adad2, Adam10, Adam11, Adam12, Adam15, Adam17, Adam19, Adam2, Adam23, Adam3, Adam33, Adam8, Adam9, Adamts1, Adamts10, Adamts17, Adamts2, Adamts20, Adamts3, Adamts4, Adamts6, Adamts8, Adamts9,
Adamtsl4, Adamtsl5, Adap1, Adar, Adarb1, Adat1, Adat2, Adat3, Adck1, Adck2, Adck5, Adcy10, Adcy4, Adcy7, Adcy9, Add1, Add3, Adgb, Adgra1, Adgra3, Adgrb2, Adgre1, Adgre4, Adgrf1, Adgrf3,
Adgrg5, Adgrl1, Adgrl2, Adgrl4, Adh5, Adh7, Adhfe1, Adig, Adipor1, Adipor2, Adk, Adm, Adnp, Ado, Adora3, Adpgk, Adprh, Adprm, Adprs, Adra1a, Adrb1, Adrb2, Adrb3, Adrm1, Adsl,
Adss1, Adss2, Adtrp, Aebp1, Aebp2, Aen, Afap1, Afap1l2, Afdn, Aff1, Aff4, Afg1l, Afg2a, Afg3l1, Afg3l2, Afmid, Afp, Aftph, Aga, Agap1, Agap3, Agbl2, Agbl3, Agbl4, Agbl5,
Agfg1, Agfg2, Aggf1, Agk, Agl, Agmo, Ago1, Ago2, Ago3, Ago4, Agpat1, Agpat2, Agpat3, Agpat4, Agps, Agr3, Agrn, Agtpbp1, Ahctf1, Ahcyl1, Ahcyl2, Ahdc1, Ahi1, Ahnak, Ahnak2,
Ahrr, Ahsa1, Ahsa2, AI854703, AI987944, Aicda, Aida, Aif1, Aifm1, Aifm2, Aifm3, Aig1, Aim2, Aimp1, Aimp2, Aip, Aire, Airim, Ajm1, Ajuba, Ak1, Ak2, Ak3, Ak6, Ak9,
Akap1, Akap10, Akap11, Akap12, Akap13, Akap7, Akap8, Akap9, Akip1, Akirin1, Akirin2, Akna, Akr1a1, Akr1b1, Akr1b10, Akr1c12, Akr1c13, Akr1e1, Akr7a5, Akt1, Akt1s1, Akt2, Akt3, Aktip, Alad,
Alas1, Alcam, Aldh16a1, Aldh18a1, Aldh1l1, Aldh1l2, Aldh2, Aldh3a2, Aldh3b1, Aldh4a1, Aldh5a1, Aldh6a1, Aldh7a1, Aldh9a1, Aldoa, Aldoart1, Aldob, Aldoc, Alg1, Alg10, Alg11, Alg12, Alg13, Alg14, Alg2,
Alg3, Alg5, Alg6, Alg8, Alg9, Alkbh1, Alkbh2, Alkbh3, Alkbh4, Alkbh5, Alkbh6, Alkbh7, Alkbh8, Allc, Alms1, Alox5, Alox5ap, Alox8, Aloxe3, Alpk1, Alpl, Als2, Als2cl, Alyref, Alyref2,
Alyreffm1, Amacr, Ambp, Ambra1, Amd1, Amd2, Amdhd1, Amdhd2, Amer1, Amfr, Amigo1, Amigo3, Ammecr1, Ammecr1l, Amn, Amn1, Amotl2, Ampd2, Ampd3, Amph, Amy1, Amz1, Amz2, Anapc1, Anapc10,
Anapc13, Anapc15, Anapc16, Anapc2, Anapc4, Anapc5, Anapc7, Ang, Ang4, Angel1, Angel2, Angpt1, Angpt2, Angptl3, Angptl4, Angptl8, Ank, Ank1, Ank2, Ank3, Ankdd1b, Ankfy1, Ankhd1, Ankib1, Ankle1,
Ankle2, Ankmy2, Ankra2, Ankrd10, Ankrd13a, Ankrd13b, Ankrd13c, Ankrd13d, Ankrd16, Ankrd17, Ankrd2, Ankrd24, Ankrd26, Ankrd27, Ankrd28, Ankrd33, Ankrd35, Ankrd37, Ankrd39, Ankrd40, Ankrd42, Ankrd44, Ankrd45, Ankrd46, Ankrd49,
Ankrd50, Ankrd52, Ankrd54, Ankrd55, Ankrd61, Ankrd63, Ankrd9, Anks1, Anks3, Ankzf1, Anln, Ano10, Ano2, Ano6, Ano7, Anp32a, Anp32b, Anp32e, Anpep, Antkmt, Antxr1, Antxr2, Anxa1, Anxa11, Anxa2,
Anxa3, Anxa4, Anxa5, Anxa7, Aoah, Aoc1, Aoc2, Aoc3, Aopep, Ap1ar, Ap1b1, Ap1g1, Ap1g2, Ap1m1, Ap1s1, Ap1s2, Ap1s3, Ap2a1, Ap2a2, Ap2b1, Ap2m1, Ap2s1, Ap3b1, Ap3b2, Ap3d1,
Ap3m1, Ap3m2, Ap3s1, Ap3s2, Ap4b1, Ap4e1, Ap4m1, Ap4s1, Ap5b1, Ap5m1, Ap5s1, Ap5z1, Apaf1, Apba1, Apba2, Apba3, Apbb1ip, Apbb2, Apbb3, Apc, Apc2, Apcdd1, Apeh, Apex1, Apex2,
Aph1a, Aph1b, Aph1c, Api5, Apip, Aplf, Aplp2, Apmap, Apoa2, Apob, Apobec1, Apobec3, Apobec4, Apobr, Apod, Apoe, Apol7c, Apol7e, Apold1, Apoo, Apool, App, Appbp2, Appl1, Appl2,
Aprt, Aptx, Aqp3, Aqp6, Aqp7, Aqp9, Aqr, Araf, Arap1, Arap3, Arb2a, Arc, Arcn1, Areg, Arel1, Arf1, Arf2, Arf3, Arf4, Arf6, Arfgap1, Arfgap2, Arfgap3, Arfgef1, Arfgef2,
Arfip1, Arfip2, Arfrp1, Arg1, Arg2, Arglu1, Arhgap1, Arhgap10, Arhgap11a, Arhgap12, Arhgap15, Arhgap17, Arhgap18, Arhgap19, Arhgap21, Arhgap22, Arhgap23, Arhgap24, Arhgap25, Arhgap26, Arhgap27, Arhgap29, Arhgap30, Arhgap31, Arhgap32,
Arhgap33, Arhgap35, Arhgap36, Arhgap39, Arhgap4, Arhgap42, Arhgap44, Arhgap45, Arhgap6, Arhgap9, Arhgdia, Arhgdib, Arhgef1, Arhgef10, Arhgef10l, Arhgef11, Arhgef12, Arhgef17, Arhgef19, Arhgef2, Arhgef28, Arhgef3, Arhgef37, Arhgef38, Arhgef39,
Arhgef4, Arhgef40, Arhgef5, Arhgef6, Arhgef7, Arid1a, Arid1b, Arid2, Arid3a, Arid3b, Arid4a, Arid4b, Arid5a, Arid5b, Arih1, Arih2, Ark2n, Arl1, Arl10, Arl11, Arl13b, Arl14ep, Arl15, Arl16, Arl2,
Arl2bp, Arl3, Arl4a, Arl4c, Arl4d, Arl5a, Arl5b, Arl5c, Arl6, Arl6ip1, Arl6ip4, Arl6ip5, Arl6ip6, Arl8a, Arl8b, Armc1, Armc10, Armc12, Armc2, Armc6, Armc7, Armc8, Armc9, Armcx3, Armcx5,
Armcx6, Armh3, Arnt, Arpc1a, Arpc1b, Arpc2, Arpc3, Arpc4, Arpc5, Arpc5l, Arpin, Arpp19, Arrb1, Arrb2, Arrdc1, Arrdc2, Arrdc3, Arrdc4, Arsa, Arsb, Arsg, Arsi, Arsk, Art3, Art4,
Arv1, Arvcf, Asah1, Asah2, Asap1, Asap2, Asb1, Asb11, Asb13, Asb15, Asb16, Asb18, Asb2, Asb3, Asb4, Asb6, Asb7, Asb8, Ascc1, Ascc2, Ascc3, Ascl4, Ascl5, Asf1a, Asf1b,
Asgr2, Ash1l, Ash2l, Asic3, Asic4, Asic5, Asl, Asns, Asnsd1, Aspdh, Aspg, Asph, Asphd1, Asphd2, Aspm, Aspscr1, Asrgl1, Ass1, Aste1, Astn1, Asxl1, Asxl2, Asz1, Atad1, Atad2,
Atad2b, Atad3a, Atad5, Atat1, Ate1, Atf1, Atf2, Atf3, Atf4, Atf5, Atf6, Atf6b, Atf7, Atf7ip, Atg10, Atg101, Atg12, Atg13, Atg14, Atg16l1, Atg16l2, Atg2a, Atg2b, Atg3, Atg4a,
Atg4b, Atg4c, Atg4d, Atg5, Atg7, Atg9a, Atg9b, Atic, Atl1, Atl2, Atl3, Atm, Atmin, Atn1, Atosa, Atosb, Atox1, Atp10a, Atp10d, Atp11a, Atp11b, Atp11c, Atp13a1, Atp13a2, Atp13a3,
Atp13a4, Atp1a1, Atp1a2, Atp1a3, Atp1b2, Atp1b3, Atp2a2, Atp2b1, Atp2b4, Atp2c1, Atp2c2, Atp4a, Atp5f1a, Atp5f1b, Atp5f1c, Atp5f1d, Atp5f1e, Atp5if1, Atp5mc1, Atp5mc2, Atp5mc3, Atp5me, Atp5mf, Atp5mg, Atp5mj,
Atp5mk, Atp5pb, Atp5pd, Atp5pf, Atp5po, Atp6ap2, Atp6v0a1, Atp6v0a2, Atp6v0a4, Atp6v0b, Atp6v0c, Atp6v0d1, Atp6v0d2, Atp6v0e, Atp6v1a, Atp6v1b2, Atp6v1c1, Atp6v1c2, Atp6v1d, Atp6v1e1, Atp6v1f, Atp6v1g1, Atp6v1g2, Atp6v1h, Atp7a,
Atp7b, Atp8a1, Atp8b2, Atp8b4, Atp8b5, Atp9a, Atp9b, Atpaf1, Atpaf2, Atpsckmt, Atr, Atraid, Atrip, Atrn, Atrnl1, Atrx, Atxn10, Atxn1l, Atxn2, Atxn2l, Atxn3, Atxn7, Atxn7l1, Atxn7l2, Atxn7l3,
Atxn7l3b, AU040320, AU041133, Auh, Aunip, Aup1, Aurka, Aurkaip1, Aurkb, Auts2, Avil, Avl9, Avpi1, AW146154, AW554918, Axdnd1, Axin1, Axl, AY074887, Azi2, Azin1, Azin2, B230217C12Rik, B230307C23Rik, B2m,
B3galnt1, B3galnt2, B3galt4, B3galt6, B3gat3, B3glct, B3gnt2, B3gnt4, B3gnt9, B430305J03Rik, B4galnt1, B4galnt2, B4galnt3, B4galt1, B4galt3, B4galt4, B4galt5, B4galt6, B4galt7, B4gat1, B9d1, B9d2, Babam1, Babam2, Bacc1,
Bach1, Bach2, Bad, Bag1, Bag2, Bag4, Bag5, Bag6, Bahcc1, Bahd1, Baiap2, Baiap3, Bak1, Bambi, Banf1, Bank1, Banp, Bap1, Bard1, Barhl1, Barhl2, Basp1, Batf2, Batf3, Bax,
Baz1a, Baz1b, Baz2a, Baz2b, Bbc3, Bbip1, Bbof1, Bbs1, Bbs10, Bbs12, Bbs4, Bbs5, Bbs7, Bbs9, Bbx, BC024978, BC025920, BC029722, BC034090, BC035044, BC049762, BC051142, Bcam, Bcap31, Bcar3,
Bcas1, Bcas2, Bcas3, Bcat1, Bcat2, Bccip, Bcdin3d, Bckdha, Bckdhb, Bckdk, Bcl10, Bcl11a, Bcl2, Bcl2a1a, Bcl2a1b, Bcl2a1c, Bcl2a1d, Bcl2l1, Bcl2l11, Bcl2l12, Bcl2l13, Bcl2l14, Bcl2l15, Bcl2l2, Bcl3,
Bcl6, Bcl6b, Bcl7a, Bcl7b, Bcl7c, Bcl9, Bclaf1, Bclaf3, Bcor, Bcorl1, Bcr, Bcs1l, Bdh1, Bdh2, Bdp1, Bean1, Becn1, Bend5, Bend6, Best1, Bet1, Bet1l, Bex6, Bfar, Bfsp2,
Bglap2, Bgn, Bhlhe40, Bhlhe41, Bicd2, Bicdl1, Bicdl2, Bid, Bik, Bin1, Bin2, Bin3, Birc2, Birc3, Birc5, Birc6, Bivm, Blcap, Blk, Blm, Blmh, Blnk, Bloc1s1, Bloc1s2, Bloc1s3,
Bloc1s4, Bloc1s5, Bloc1s6, Bltp1, Bltp3a, Bltp3b, Blvra, Blvrb, Blzf1, Bmal1, Bmal2, Bmf, Bmi1, Bmp1, Bmp2k, Bmp4, Bmpr1a, Bmpr2, Bms1, Bmx, Bnip1, Bnip2, Bnip3, Bnip3l, Bnip5,
Boc, Bod1, Bod1l, Bok, Bola1, Bola2, Bola3, Boll, Bop1, Bora, Borcs5, Borcs6, Borcs7, Borcs8, Bpgm, Bphl, Bpi, Bpifa1, Bpifb2, Bpifb4, Bpifb6, Bpifb9a, Bpifb9b, Bpifc, Bpnt1,
Bpnt2, Bptf, Braf, Brap, Brat1, Brca1, Brca2, Brcc3, Brd1, Brd10, Brd2, Brd3, Brd4, Brd7, Brd8, Brd8dc, Brd9, Brf1, Brf2, Bri3, Bri3bp, Brip1, Brix1, Brk1, Brme1,
Brms1, Brms1l, Brox, Brpf1, Brpf3, Brsk1, Brsk2, Brwd1, Brwd3, Bscl2, Bsdc1, Bsg, Bsnd, Bst1, Bst2, Bsx, Btaf1, Btbd1, Btbd10, Btbd19, Btbd2, Btbd3, Btbd6, Btbd7, Btbd8,
Btbd9, Btc, Btd, Btf3, Btf3l4, Btg1, Btg2, Btg3, Btk, Btla, Btn1a1, Btnl9, Btrc, Bub1, Bub1b, Bub3, Bud13, Bud23, Bud31, Bysl, Bzw1, Bzw2, C130050O18Rik, C1d, C1galt1,
C1galt1c1, C1qa, C1qb, C1qbp, C1qc, C1ql3, C1ql4, C1qtnf1, C1qtnf4, C1qtnf9, C1ra, C1rb, C1s1, C1s2, C2, C2cd2, C2cd2l, C2cd3, C2cd5, C3, C3ar1, C5ar1, C5ar2, C730034F03Rik, C8a,
C8g, Ca11, Ca13, Ca14, Ca7, Ca9, Caap1, Cab39, Cab39l, Cabcoco1, Cabin1, Cables2, Cabp1, Cabp2, Cabyr, Cacfd1, Cachd1, Cacna1a, Cacna1b, Cacna1e, Cacna1g, Cacna1s, Cacna2d1, Cacnb1, Cacnb2,
Cacnb3, Cacnb4, Cacng2, Cacng3, Cactin, Cacul1, Cacybp, Cad, Cadm1, Cadm4, Cage1, Calcb, Calcoco1, Calcrl, Calhm2, Calhm4, Calhm5, Calhm6, Calm1, Calm2, Calm3, Calm5, Calml4, Calr, Calr3,
Calu, Camk1, Camk1d, Camk1g, Camk2a, Camk2b, Camk2d, Camk2g, Camkk1, Camkk2, Camkmt, Camkv, Caml, Camp, Camsap2, Camta1, Camta2, Cand1, Cant1, Canx, Cap1, Capn1, Capn10, Capn15, Capn2,
Capn3, Capn5, Capn7, Capn8, Capns1, Caprin1, Caprin2, Capsl, Capza1, Capza2, Capzb, Card11, Card19, Card6, Card9, Carf, Carhsp1, Carinh, Carm1, Carmil1, Carmil2, Carmil3, Carnmt1, Cars1, Cars2,
Casc3, Cask, Caskin2, Casp1, Casp12, Casp2, Casp3, Casp4, Casp6, Casp7, Casp8, Casp8ap2, Casp9, Casr, Cass4, Cast, Castor1, Castor2, Casz1, Cat, Catip, Catsper2, Catsperd, Catspere2, Catsperg1,
Cavin1, Cavin3, Cbarp, Cbfa2t2, Cbfa2t3, Cbfb, Cbl, Cblb, Cblc, Cbll1, Cbln3, Cbr1, Cbr3, Cbr4, Cbx1, Cbx4, Cbx5, Cbx6, Cbx7, Cbx8, Cby1, Cby2, Cc2d1a, Cc2d1b, Cc2d2a,
Ccar1, Ccar2, Ccdc102a, Ccdc107, Ccdc116, Ccdc117, Ccdc12, Ccdc121, Ccdc122, Ccdc124, Ccdc126, Ccdc127, Ccdc13, Ccdc134, Ccdc136, Ccdc137, Ccdc138, Ccdc14, Ccdc146, Ccdc148, Ccdc15, Ccdc150, Ccdc157, Ccdc158, Ccdc159,
Ccdc162, Ccdc163, Ccdc166, Ccdc167, Ccdc17, Ccdc171, Ccdc174, Ccdc175, Ccdc177, Ccdc18, Ccdc180, Ccdc181, Ccdc186, Ccdc187, Ccdc191, Ccdc192, Ccdc22, Ccdc25, Ccdc28a, Ccdc28b, Ccdc30, Ccdc32, Ccdc33, Ccdc34, Ccdc38,
Ccdc40, Ccdc43, Ccdc47, Ccdc50, Ccdc51, Ccdc57, Ccdc59, Ccdc6, Ccdc61, Ccdc62, Ccdc63, Ccdc66, Ccdc69, Ccdc70, Ccdc71, Ccdc71l, Ccdc73, Ccdc77, Ccdc82, Ccdc85b, Ccdc85c, Ccdc86, Ccdc87, Ccdc88a, Ccdc88b,
Ccdc88c, Ccdc89, Ccdc9, Ccdc90b, Ccdc92, Ccdc93, Ccdc97, Cchcr1, Ccin, Ccl12, Ccl17, Ccl2, Ccl22, Ccl24, Ccl25, Ccl3, Ccl4, Ccl5, Ccl6, Ccl7, Ccl8, Ccl9, Ccm2, Ccn1, Ccn2,
Ccna2, Ccnb2, Ccnc, Ccnd1, Ccnd2, Ccnd3, Ccndbp1, Ccne1, Ccne2, Ccnf, Ccng1, Ccng2, Ccnh, Ccni, Ccnj, Ccnk, Ccnl1, Ccnl2, Ccno, Ccnq, Ccnt1, Ccnt2, Ccny, Ccnyl1, Ccp110,
Ccpg1, Ccr1, Ccr2, Ccr3, Ccr5, Ccr9, Ccrl2, Ccs, Ccsap, Ccser2, Cct2, Cct3, Cct4, Cct5, Cct6b, Cct7, Cct8, Ccz1, Cd14, Cd151, Cd160, Cd164, Cd180, Cd1d1, Cd2,
Cd200, Cd200r1, Cd200r3, Cd200r4, Cd207, Cd209a, Cd209c, Cd209d, Cd209e, Cd22, Cd226, Cd244a, Cd247, Cd24a, Cd274, Cd28, Cd2ap, Cd2bp2, Cd300a, Cd300c, Cd300e, Cd300lb, Cd300ld, Cd300ld3, Cd300lf,
Cd300lg, Cd302, Cd320, Cd33, Cd36, Cd37, Cd3d, Cd3g, Cd40, Cd44, Cd46, Cd47, Cd48, Cd5, Cd52, Cd53, Cd55, Cd5l, Cd63, Cd68, Cd69, Cd7, Cd72, Cd74, Cd79b,
Cd80, Cd81, Cd82, Cd83, Cd84, Cd86, Cd8a, Cd9, Cd93, Cd99l2, Cdadc1, Cdan1, Cdc123, Cdc14a, Cdc14b, Cdc16, Cdc20, Cdc23, Cdc25a, Cdc25b, Cdc25c, Cdc26, Cdc27, Cdc34, Cdc37,
Cdc37l1, Cdc40, Cdc42, Cdc42bpa, Cdc42bpb, Cdc42bpg, Cdc42ep1, Cdc42ep2, Cdc42ep3, Cdc42ep4, Cdc42se1, Cdc42se2, Cdc45, Cdc50a, Cdc5l, Cdc6, Cdc7, Cdc73, Cdca2, Cdca3, Cdca4, Cdca5, Cdca7, Cdca7l, Cdca8,
Cdcp1, Cdcp2, Cdh1, Cdh10, Cdh17, Cdh22, Cdh23, Cdh24, Cdh26, Cdh5, Cdin1, Cdip1, Cdipt, Cdiptos, Cdk1, Cdk10, Cdk11b, Cdk12, Cdk13, Cdk14, Cdk16, Cdk17, Cdk18, Cdk19, Cdk2,
Cdk20, Cdk2ap1, Cdk2ap2, Cdk4, Cdk5, Cdk5rap1, Cdk5rap2, Cdk5rap3, Cdk6, Cdk7, Cdk8, Cdk9, Cdkal1, Cdkl1, Cdkl2, Cdkl3, Cdkl4, Cdkl5, Cdkn1a, Cdkn1b, Cdkn2a, Cdkn2aip, Cdkn2b, Cdkn2c, Cdkn2d,
Cdkn3, Cdnf, Cdon, Cdpf1, Cdr2, Cdr2l, Cdrt4, Cds2, Cdsn, Cdt1, Cdv3, Cdyl, Cdyl2, Ceacam19, Cebpa, Cebpb, Cebpd, Cebpe, Cebpg, Cebpz, Cebpzos, Celf1, Celf2, Celf3, Celf5,
Celf6, Celsr2, Celsr3, Cemip, Cemip2, Cenatac, Cenpa, Cenpb, Cenpc1, Cenpe, Cenpf, Cenph, Cenpi, Cenpk, Cenpl, Cenpn, Cenpo, Cenpp, Cenpq, Cenps, Cenpt, Cenpu, Cenpv, Cenpw, Cenpx,
Cep104, Cep112, Cep120, Cep128, Cep131, Cep135, Cep152, Cep162, Cep164, Cep170, Cep19, Cep192, Cep20, Cep250, Cep290, Cep295, Cep350, Cep41, Cep44, Cep55, Cep57, Cep57l1, Cep63, Cep68, Cep70,
Cep72, Cep76, Cep78, Cep83, Cep85, Cep85l, Cep89, Cep95, Cep97, Cept1, Cercam, Cerk, Cerkl, Cers2, Cers4, Cers5, Cers6, Cert1, Ces1c, Cetn2, Cetn3, Cetn4, Cfap119, Cfap126, Cfap157,
Cfap184, Cfap20, Cfap210, Cfap263, Cfap298, Cfap300, Cfap36, Cfap410, Cfap45, Cfap46, Cfap52, Cfap53, Cfap54, Cfap57, Cfap58, Cfap61, Cfap65, Cfap70, Cfap77, Cfap91, Cfap97, Cfap97d1, Cfb, Cfdp1, Cfh,
Cfhr1, Cfi, Cfl1, Cfl2, Cflar, Cfp, Cgas, Cggbp1, Cgnl1, Cgrrf1, Chac1, Chac2, Chad, Chadl, Chaf1a, Chaf1b, Champ1, Chchd1, Chchd2, Chchd2l2, Chchd3, Chchd4, Chchd5, Chchd6, Chchd7,
Chd1, Chd1l, Chd2, Chd3, Chd4, Chd6, Chd7, Chd8, Chd9, Chdh, Chek1, Chek2, Cherp, Chfr, Chic2, Chid1, Chil3, Chil4, Chil5, Chka, Chkb, Chm, Chmp1b2, Chmp2a, Chmp2b,
Chmp3, Chmp4b, Chmp5, Chmp6, Chmp7, Chn1, Chn2, Chordc1, Chp1, Chpf, Chpf2, Chpt1, Chrac1, Chrdl1, Chrdl2, Chrm2, Chrm3, Chrna4, Chrnb1, Chrnb2, Chst11, Chst12, Chst15, Chst3, Chst7,
Chst9, Chsy1, Chsy3, Chtf18, Chtf8, Chtop, Chuk, Churc1, Ciao1, Ciao2a, Ciao2b, Ciao3, Ciapin1, Ciart, Cib1, Cib3, Cibar1, Cibar2, Cic, Cidec, Ciita, Cilk1, Cilp2, Cimap1a, Cimap3,
Cimip2b, Cimip3, Cinp, Cip2a, Cipc, Cirbp, Cirsr, Cisd1, Cisd2, Cisd3, Cish, Cit, Cited2, Cited4, Ciz1, Ckap2l, Ckap4, Ckap5, Cklf, Cks1b, Cks2, Clasp1, Clasp2, Clasrp, Clcc1,
Clcf1, Clcn1, Clcn2, Clcn3, Clcn4, Clcn5, Clcn6, Clcn7, Cldn1, Cldn10, Cldn12, Cldn16, Cldn23, Cldnd1, Clec10a, Clec12a, Clec16a, Clec1a, Clec1b, Clec2d, Clec2h, Clec2i, Clec4a1, Clec4a2, Clec4a3,
Clec4a4, Clec4b1, Clec4b2, Clec4d, Clec4e, Clec4g, Clec4n, Clec5a, Clec7a, Clec9a, Clhc1, Clic1, Clic4, Clic5, Clint1, Clip1, Clip2, Clk1, Clk2, Clk3, Clk4, Clmn, Cln3, Cln5, Cln6,
Cln8, Clnk, Clns1a, Clp1, Clpb, Clpp, Clpsl2, Clptm1, Clptm1l, Clpx, Clrn3, Clspn, Clstn3, Clta, Cltb, Cltc, Cltrn, Cluh, Clybl, Cmah, Cmas, Cmbl, Cmc1, Cmc2, Cmc4,
Cmip, Cmklr1, Cmpk1, Cmpk2, Cmss1, Cmtm3, Cmtm4, Cmtm6, Cmtm7, Cmtm8, Cmtr1, Cmtr2, Cmya5, Cnbd2, Cnbp, Cndp2, Cnep1r1, Cnga1, Cnih1, Cnih4, Cnksr3, Cnn2, Cnn3, Cnnm2, Cnnm3,
Cnnm4, Cnot1, Cnot10, Cnot11, Cnot12, Cnot2, Cnot3, Cnot4, Cnot6, Cnot6l, Cnot7, Cnot8, Cnot9, Cnp, Cnppd1, Cnpy3, Cnpy4, Cnr2, Cnrip1, Cnst, Cntd1, Cntf, Cntln, Cntn1, Cntn2,
Cntn4, Cntn5, Cntnap4, Cntrl, Cntrob, Coa3, Coa4, Coa5, Coa6, Coa7, Coa8, Coasy, Cobll1, Cog1, Cog2, Cog3, Cog4, Cog5, Cog6, Cog7, Cog8, Coil, Col11a1, Col11a2, Col15a1,
Col17a1, Col18a1, Col1a1, Col23a1, Col26a1, Col27a1, Col3a1, Col4a1, Col4a2, Col4a5, Col4a6, Col5a1, Col5a3, Col6a5, Col7a1, Col8a1, Colgalt1, Colq, Commd1, Commd1b, Commd2, Commd3, Commd4, Commd5, Commd6,
Commd7, Commd8, Commd9, Comp, Comt, Comtd1, Cop1, Copa, Copb1, Copb2, Cope, Copg1, Copg2, Coprs, Cops2, Cops3, Cops4, Cops5, Cops6, Cops7a, Cops7b, Cops8, Cops9, Copz1, Copz2,
Coq10b, Coq2, Coq3, Coq4, Coq5, Coq6, Coq7, Coq8a, Coq8b, Coq9, Coro1a, Coro1b, Coro1c, Coro2a, Coro2b, Coro7, Cotl1, Cox10, Cox11, Cox14, Cox15, Cox16, Cox17, Cox18, Cox19,
Cox20, Cox4i1, Cox5a, Cox5b, Cox5b-ps, Cox6a1, Cox6b1, Cox6c, Cox7a1, Cox7a2, Cox7a2l, Cox7b, Cox7c, Cox8a, Coxfa4, Coxfa4l3, Cp, Cpa1, Cpa2, Cpa3, Cpa5, Cpap, Cpd, Cpeb1, Cpeb2,
Cpeb3, Cpeb4, Cped1, Cplane1, Cplane2, Cplx1, Cplx3, Cpne1, Cpne2, Cpne3, Cpne6, Cpne7, Cpped1, Cpsf1, Cpsf2, Cpsf3, Cpsf4, Cpsf6, Cpsf7, Cpt1a, Cpt1c, Cpt2, Cptp, Cr1l, Cr2,
Crabp1, Cracd, Cracr2a, Cracr2b, Cradd, Cramp1, Crat, Crb2, Crb3, Crbn, Crcp, Creb1, Creb3, Creb3l1, Creb5, Crebl2, Crebrf, Crebzf, Creg1, Creg2, Creld1, Creld2, Crem, Crim1, Crip1,
Cript, Crisp1, Crisp2, Crisp3, Crk, Crkl, Crlf2, Crlf3, Crls1, Crmp1, Crnkl1, Crocc, Crot, Crp, Crppa, Crtc1, Crtc2, Crtc3, Cry1, Cry2, Cryaa, Cryba1, Cryba2, Crybb2, Crybg1,
Crybg2, Crygd, Crygf, Crygn, Cryl1, Cryz, Cryzl1, Cryzl2, Cs, Csde1, Cse1l, Csf1, Csf1r, Csf2, Csf2ra, Csf2rb, Csf2rb2, Csf3, Csf3r, Csgalnact2, Csk, Csmd3, Csnk1a1, Csnk1d, Csnk1e,
Csnk1g1, Csnk1g2, Csnk1g3, Csnk2a1, Csnk2a2, Csnk2b, Cspp1, Csrnp1, Csrnp2, Csrp1, Csrp2, Csrp3, Cst3, Cst7, Csta2, Csta3, Cstad, Cstb, Cstdc2, Cstdc4, Cstdc6, Cstf2, Cstf2t, Cstf3, Ctbp1,
Ctbp2, Ctbs, Ctc1, Ctcf, Ctdnep1, Ctdp1, Ctdsp1, Ctdsp2, Ctdspl2, Cth, Cthrc1, Ctif, Ctla2a, Ctla2b, Ctla4, Ctnna1, Ctnna3, Ctnnal1, Ctnnb1, Ctnnbl1, Ctnnd1, Ctns, Ctps1, Ctps2, Ctr9,
Ctrc, Ctsa, Ctsb, Ctsc, Ctsd, Ctse, Ctsf, Ctsh, Ctsl, Ctso, Ctss, Ctsz, Cttn, Cttnbp2, Cttnbp2nl, Ctu1, Ctu2, Cuedc1, Cuedc2, Cul1, Cul2, Cul3, Cul4a, Cul4b, Cul5,
Cul7, Cul9, Cuta, Cutc, Cux1, Cux2, Cuzd1, Cwc15, Cwc22, Cwc25, Cwc27, Cwf19l2, Cx3cl1, Cx3cr1, Cxcl10, Cxcl16, Cxcl2, Cxcl5, Cxcl9, Cxcr2, Cxcr3, Cxcr4, Cxcr5, Cxcr6, Cxxc1,
Cxxc4, Cxxc5, Cyb561, Cyb561a3, Cyb561d1, Cyb561d2, Cyb5a, Cyb5b, Cyb5d1, Cyb5d2, Cyb5r1, Cyb5r3, Cyb5r4, Cyb5rl, Cyba, Cybb, Cybc1, Cyc1, Cycs, Cyfip1, Cyfip2, Cyhr1, Cyld, Cyp17a1, Cyp1a1,
Cyp20a1, Cyp21a1, Cyp27a1, Cyp2a22, Cyp2ab1, Cyp2b10, Cyp2d10, Cyp2j9, Cyp2r1, Cyp2s1, Cyp3a11, Cyp46a1, Cyp4a29, Cyp4f13, Cyp4f15, Cyp4f16, Cyp4v3, Cyp4x1, Cyp51, Cyp7b1, Cyren, Cyria, Cyrib, Cysltr1, Cysltr2,
Cystm1, Cyth1, Cyth2, Cyth3, Cyth4, Cytip, Czib, D030025P21Rik, D16Ertd472e, D17H6S53E, D2hgdh, D3Ertd751e, D430041D05Rik, D5Ertd579e, D630036H23Rik, D830039M14Rik, D8Ertd738e, D930020B18Rik, D930048N14Rik, Daam1, Dab1, Dab2, Dab2ip, Dact3, Dad1,
Dag1, Dagla, Daglb, Dalrd3, Dap, Dap3, Dapk1, Dapk2, Dapk3, Dapp1, Dars1, Dars2, Daxx, Dazap1, Dazap2, Dbf4, Dbi, Dbil5, Dbn1, Dbnl, Dbp, Dbr1, Dbt, Dcaf1, Dcaf10,
Dcaf11, Dcaf12, Dcaf13, Dcaf15, Dcaf17, Dcaf5, Dcaf6, Dcaf7, Dcaf8, Dcakd, Dcbld1, Dcbld2, Dcdc2a, Dcdc2b, Dck, Dclk1, Dclk2, Dclre1a, Dclre1b, Dclre1c, Dcp1a, Dcp1b, Dcp2, Dcph1, Dcps,
Dcst1, Dcstamp, Dctn1, Dctn2, Dctn3, Dctn4, Dctn5, Dctn6, Dctpp1, Dcun1d1, Dcun1d2, Dcun1d3, Dcun1d4, Dcun1d5, Dcxr, Dda1, Ddb1, Ddb2, Ddc, Ddhd1, Ddhd2, Ddi2, Ddias, Ddit3, Ddit4,
Ddost, Ddr1, Ddrgk1, Ddx1, Ddx10, Ddx11, Ddx17, Ddx18, Ddx19a, Ddx19b, Ddx20, Ddx21, Ddx23, Ddx24, Ddx25, Ddx27, Ddx28, Ddx31, Ddx39a, Ddx39b, Ddx3x, Ddx3y, Ddx4, Ddx41, Ddx42,
Ddx46, Ddx47, Ddx49, Ddx50, Ddx51, Ddx52, Ddx54, Ddx55, Ddx56, Ddx59, Ddx60, Deaf1, Decr1, Decr2, Dedd, Dedd2, Def6, Def8, Defb18, Defb20, Defb22, Defb26, Defb42, Defb45, Degs1,
Degs1l, Degs2, Dek, Dele1, Dennd10, Dennd11, Dennd1a, Dennd1b, Dennd1c, Dennd2c, Dennd2d, Dennd3, Dennd4a, Dennd4b, Dennd4c, Dennd5a, Dennd6b, Denr, Depdc1a, Depdc1b, Depdc5, Depdc7, Depp1, Dera, Derl1,
Derl2, Derl3, Derpc, Desi1, Desi2, Det1, Deup1, Dexi, Dffa, Dffb, Dgat1, Dgat2, Dgcr2, Dgcr6, Dgcr8, Dgka, Dgkd, Dgkg, Dgki, Dgkq, Dgkz, Dglucy, Dguok, Dhcr24, Dhcr7,
Dhdds, Dhdh, Dhfr, Dhodh, Dhps, Dhrs1, Dhrs11, Dhrs13, Dhrs3, Dhrs4, Dhrs7, Dhrs7b, Dhrs9, Dhtkd1, Dhx15, Dhx16, Dhx29, Dhx30, Dhx32, Dhx33, Dhx34, Dhx35, Dhx36, Dhx37, Dhx38,
Dhx40, Dhx58, Dhx8, Dhx9, Diablo, Diaph1, Diaph2, Diaph3, Dicer1, Dido1, Dimt1, Dio2, Dip2a, Dip2b, Dip2c, Dipk1a, Dipk2a, Diras2, Dis3, Dis3l, Dis3l2, Disc1, Disp1, Disp2, Disp3,
Dixdc1, Dkc1, Dkkl1, Dlat, Dlc1, Dld, Dlec1, Dlg1, Dlg2, Dlg3, Dlg4, Dlg5, Dlgap4, Dlgap5, Dlk2, Dll1, Dll3, Dlst, Dlx1, Dlx2, Dlx4, Dlx6, Dmac1, Dmac2, Dmac2l,
Dmap1, Dmgdh, Dmkn, Dmpk, Dmrta2, Dmrtb1, Dmrtc1a, Dmtf1, Dmwd, Dmxl1, Dmxl2, Dna2, Dnaaf1, Dnaaf10, Dnaaf19, Dnaaf3, Dnaaf4, Dnaaf5, Dnaaf6, Dnaaf8, Dnah1, Dnah12, Dnah14, Dnah17, Dnah2,
Dnah3, Dnah7a, Dnah7b, Dnah7c, Dnai1, Dnai2, Dnai4, Dnai7, Dnaja1, Dnaja2, Dnaja3, Dnaja4, Dnajb1, Dnajb11, Dnajb12, Dnajb13, Dnajb14, Dnajb2, Dnajb4, Dnajb5, Dnajb6, Dnajb9, Dnajc1, Dnajc10, Dnajc11,
Dnajc12, Dnajc13, Dnajc14, Dnajc15, Dnajc16, Dnajc17, Dnajc19, Dnajc2, Dnajc21, Dnajc22, Dnajc24, Dnajc25, Dnajc27, Dnajc28, Dnajc3, Dnajc30, Dnajc4, Dnajc5, Dnajc7, Dnajc8, Dnajc9, Dnal1, Dnal4, Dnali1, Dnase1,
Dnase1l1, Dnase1l3, Dnase2a, Dner, Dnhd1, Dnlz, Dnm1, Dnm1l, Dnm2, Dnm3, Dnmbp, Dnmt1, Dnmt3a, Dnmt3b, Dnmt3l, Dnpep, Dnph1, Dntt, Dnttip1, Dnttip2, Dock1, Dock10, Dock11, Dock2, Dock3,
Dock4, Dock5, Dock6, Dock7, Dock8, Dock9, Dohh, Dok1, Dok2, Dok3, Dolk, Dolpp1, Donson, Dop1a, Dop1b, Dot1l, Dpagt1, Dpcd, Dpep2, Dpf2, Dpf3, Dph1, Dph2, Dph3, Dph5,
Dph6, Dph7, Dpm1, Dpm2, Dpm3, Dpp3, Dpp7, Dpp8, Dpp9, Dppa1, Dpy19l1, Dpy19l3, Dpy19l4, Dpy30, Dpys, Dpysl2, Dpysl5, Dqx1, Dr1, Dram1, Dram2, Drap1, Drc10, Drc2, Drc3,
Drc4, Drc5, Drc8, Drd3, Drg1, Drg2, Drgx, Drosha, Dscc1, Dse, Dsel, Dsn1, Dst, Dstyk, Dtd1, Dtd2, Dtl, Dtnb, Dtnbp1, Dtwd1, Dtwd2, Dtx1, Dtx2, Dtx3, Dtx3l,
Dtx4, Dtymk, Duox2, Dus1l, Dus2, Dus3l, Dus4l, Dusp1, Dusp10, Dusp11, Dusp12, Dusp13, Dusp14, Dusp16, Dusp19, Dusp2, Dusp22, Dusp23, Dusp26, Dusp28, Dusp3, Dusp4, Dusp5, Dusp6, Dusp7,
Dut, Dux, Duxf3, Dvl1, Dvl2, Dvl3, Dxo, Dydc1, Dym, Dync1h1, Dync1i2, Dync1li2, Dync2h1, Dync2i1, Dync2li1, Dynll1, Dynll2, Dynlrb1, Dynlrb2, Dynlt1, Dynlt2b, Dynlt4, Dynlt5, Dyrk1a, Dyrk1b,
Dyrk2, Dyrk3, Dyrk4, Dzank1, E030018B13Rik, E030030I06Rik, E130116L18Rik, E2f1, E2f2, E2f3, E2f4, E2f5, E2f6, E2f8, E4f1, Eaf1, Eaf2, Eapp, Ear6, Ebag9, Ebf1, Ebf2, Ebi3, Ebna1bp2, Ebp,
Ebpl, Ecd, Ece1, Ece2, Ecel1, Ech1, Echdc1, Echdc2, Echdc3, Echs1, Eci1, Eci2, Ecm1, Ecpas, Ecsit, Ect2, Ect2l, Eda, Edaradd, Edc3, Edc4, Edem1, Edem2, Edem3, Edf1,
Edn1, Ednrb, Edrf1, Eea1, Eed, Eef1a1, Eef1akmt1, Eef1akmt2, Eef1akmt3, Eef1akmt4, Eef1b2, Eef1d, Eef1e1, Eef1g, Eef2, Eef2k, Eef2kmt, Eefsec, Eeig1, Eeig2, Eepd1, Efcab10, Efcab11, Efcab14, Efcab5
